# famotidine

Organism: Homo sapiens
Source: DSigDB
Evidence: PubChem bioassay activity

Targets (3):
- ABCB6 (ATP binding cassette subfamily B member 6 (LAN blood group))
- NCOA1 (nuclear receptor coactivator 1)
- PPARG (peroxisome proliferator activated receptor gamma)
